GO term: cell redox homeostasis
Species: Pseudomonas aeruginosa PAO1
Database: Gene Ontology annotations
Description: Any process that maintains the redox environment of a cell or compartment within a cell.
Identifier: GO:0045454
Parent terms: is a cellular homeostasis
Aspect: biological process
Evidence codes: IBA biological aspect of ancestor; IEA electronic annotation

Genes annotated directly (1):
- gor (glutathione reductase): involved in, IEA; IBA

Genes annotated directly: involved in, IEA (8):
- PA0953 (thioredoxin)
- PA2826 (glutathione peroxidase)
- grx (glutaredoxin)
- PA2477 (thiol:disulfide interchange protein)
- dsbC (thiol:disulfide interchange protein DsbC)
- PA0838 (glutathione peroxidase)
- senC (cytochrome c oxidase assembly protein SenC)
- PA1287 (glutathione peroxidase)

Genes annotated directly: involved in, IBA (7):
ahpF dipZ PA2478 PA4170 trxA trxB1 trxB2

Genes annotated directly: involved in, IBA; IEA (7):
ahpC, PA0848, PA3450, bcp, PA2694, PA4061, PA3529
